Transcription factor: ZNF709 (zinc finger protein 709)
Species: Homo sapiens
Database: ChEA3, ARCHS4 co-expression library
Content: the 300 genes whose expression follows the factor's most closely across public RNA-seq samples

Co-expressed genes (300):
USP51, IGLVI-56, DPYSL2, MARCHF6, RO60, ARRDC3, MORF4L1, TBL1XR1, KIAA0319, TSPYL1, TNRC6B, TP53BP1, CBX5, ETNK1, KRTAP10-6, SRSF6, MAPK1IP1L, PPP1CB, BTF3P12, CXXC4, PTBP2, CSNK1A1, PAFAH1B2, INSR, PDS5B,
ABCA5, WSB1, SUGT1, PTEN, FAM76A, CXADR, NFIA, SRP9, EFNA5, SOX11, CBR4, KLRD1, NUDT3, WNK3, BAG4, LCLAT1, ZNF286A, CHCHD2P5, ZNF260, TRA2A, LNPK, SLX4IP, FANCD2, DAAM1, TUBA1A,
PER2, CACNB2, SSBP2, BRD3, ZNF124, AEBP2, CSPG4P12, TLK1, THUMPD1, FAM117B, MLLT11, LIN7C, TRIM59, MAPK10, GPATCH3, TMEM33, ZNF682, KLHL28, MARCKS, CACUL1, SKA2, SDF4, SAR1A, TRGV8, MAP1B,
ELOVL6, RANBP17, ANKRD10, LRRC49, RAB5C, TP53INP1, CASP2, MINK1, LIX1, RUFY2, FAM171B, SLC35F1, THAP5, ZNF568, GSTA4, DUSP19, FNBP1L, UPF1, KLHL9, IQCF3, RAB1B, NREP, RIN2, TULP4, SYT14,
SRGAP2C, VMA21, MMS22L, MRLN, NACC1, PAX6, WDR1, TMED4, MPHOSPH9, HNRNPH1, ZNF91, MGAT4B, GNG2, IAH1, FAM110B, DNM2, EIF4G1, ARID2, SBNO1, TCF4, U2AF2, TRAF7, INPPL1, ZNF662, CNOT7,
ZMYM5, NELFB, DAZAP1, HDGF, RAB35, ZNF404, EIF4E, ICA1L, JAM2, ZNF737, TLN1, ZNF429, ENAH, FSD1L, ZC2HC1A, SEC22B, RGPD5, BBIP1, TRAPPC2, RETREG3, NFE2L1, ASXL3, PCDHB2, RSPRY1, CAPNS1,
SZRD1, PPIP5K2, SYNJ2BP, MYH9, SRGAP2B, SOX4, PRKCSH, ZNF43, CHMP4B, P4HB, TTC3, ATAT1, GABPB2, ANXA11, DNAJC16, RUFY3, FZD3, GANAB, MAP2, FLII, SDHCP3, FXYD6, ATXN7L3, YKT6, TMEM263,
CDH2, SUPT6H, MOGS, WIPF3, GPRASP3, ERF, RANBP6, ZNF292, SKIDA1, NFIB, SAR1B, FAM234B, NHSL1, POGLUT1, MRPL42, MTPAP, BAG6, GNB2, TMEM259, CNTN5, ZNF738, HNRNPUL1, RAD52, INTS1, GNAI3,
TMEM209, LRRC59, SGPL1, ACTN4, TIA1, NUCB1, CLUH, GDAP1, LASP1, PCNX3, MLLT10P1, ACADVL, TOR1AIP2, BARD1, PPP6R1, ZNF585A, AKT1, MYO1C, ZNF433, ARHGDIA, NBEA, PRRC2A, STMN1, SPAG16, CCDC90B,
MMP16, CRTAP, EPM2AIP1, STRN4, ZDHHC15, PCDHB16, CEP97, RRAGD, POU5F2, EHBP1L1, BTF3L4, TMEM169, ADD2, ZFHX4, IRAK1, DVL1, ZNF626, ZNF253, SCG3, MAGI2, LYSMD1, CENPB, CDC42BPB, ACVR2A, LAMP1,
TIGD1, ACTN1, PPP1R9A, HNRNPL, ZNF451, MIER1, GRINA, AKR1B15, TMEM184C, ING3, MAP7D1, PLCB3, LHFPL5, KATNBL1, SKP1, MTF2, METTL15, HDHD2, CAPN1, MTMR7, PRPF19, WDR47, PRKACA, CHP1, MORN4,
ZNF675, PNPLA6, UBA6, GAD1, GNB1, PTPA, RNFT2, MAP2K2, SNRNP70, ZNF286B, SART1, KIF1C, ABI2, ATP1A1, FAM120A, TFE3, INF2, EFCAB6, CALM2, FNIP1, CNTNAP2, ZNF711, PPP1R9B, ZNF598, VARS1
